Organism: Homo sapiens
Source: Probes & Drugs

Targets (6):
- PDPK1 (3-phosphoinositide dependent protein kinase 1): biochemical pActivity 5.47
- CAMK2D (calcium/calmodulin dependent protein kinase II delta): biochemical pActivity 6.42
- PRKACA (protein kinase cAMP-activated catalytic subunit alpha): biochemical pActivity 6.3
- PRKACB (protein kinase cAMP-activated catalytic subunit beta): biochemical pActivity 6.3
- PRKACG (protein kinase cAMP-activated catalytic subunit gamma): biochemical pActivity 6.3
- PHKA1 (phosphorylase kinase regulatory subunit alpha 1): biochemical pActivity 6.74

Compound: Bisindolylmaleimide III
